# Elevated CSF N-carbamyl-beta-alanine concentration

Organism: Homo sapiens
Source: Human Phenotype Ontology gene annotations

The concentration of N-carbamyl-beta-alanine in the cerebrospinal fluid is above the upper limit of normal.

Genes with this phenotype in their diseases (1):
- UPB1 (beta-ureidopropionase 1): beta-ureidopropionase deficiency (OMIM:613161)

Identifier: HP:6000210
Synonyms: N-carbamyl-beta-alanine high in CSF
Parent terms: is a Abnormal CSF metabolite concentration
